Relations of Homo sapiens HACD2 in curated interaction databases, through Pathway Commons

HACD2 interacts with ADCY8 (BioGRID) [PMID 33961781]; ALDH1A3 (BioGRID) [PMID 33961781]; APLNR (IntAct/BioGRID) [PMID 28514442, 33961781]; ASGR2 (BioGRID) [PMID 26186194]; ATP13A3 (BioGRID) [PMID 33961781]; ATP2A1 (BioGRID) [PMID 33961781]; ATP2A3 (BioGRID) [PMID 33961781]; B4GAT1 (IntAct/BioGRID) [PMID 28514442, 33961781]; BCAP31 (BIND/IntAct/BioGRID/HPRD) [PMID 15024066]; BSCL2 (BioGRID) [PMID 33961781]; C3AR1 (IntAct/BioGRID) [PMID 28514442, 33961781]; CASP6 (BioGRID) [PMID 33961781]; CFTR (IntAct) [PMID 29924966]; CREB3L1 (IntAct/BioGRID) [PMID 32296183]; DOT1L (BioGRID) [PMID 35850772]; ELAVL1 (BioGRID) [PMID 19322201]; ESR1 (IntAct/BioGRID) [PMID 31527615]; ESR2 (BioGRID) [PMID 29509190]; FAM209A (IntAct/BioGRID) [PMID 32296183]; FPR2 (IntAct/BioGRID) [PMID 28514442, 33961781]; GCGR (BioGRID) [PMID 33961781]; GPR17 (BioGRID) [PMID 33961781]; GPR182 (BioGRID) [PMID 33961781]; HNRNPH1 (BioGRID) [PMID 26760575]; HSCB (IntAct/BioGRID) [PMID 28380382].
HACD2 interacts with IFT70B (IntAct/BioGRID) [PMID 27173435]; IL10RA (IntAct) [PMID 32296183]; IPPK (IntAct/BioGRID) [PMID 28514442, 33961781]; KCNA2 (BioGRID) [PMID 33961781]; LMBR1L (BioGRID) [PMID 31073040]; LPAR1 (IntAct/BioGRID) [PMID 26186194, 28514442]; MAGEA8 (BioGRID) [PMID 33961781]; NIPAL1 (BioGRID) [PMID 33961781]; OPALIN (BioGRID) [PMID 33961781]; OPRL1 (BioGRID) [PMID 33961781]; ORAI1 (BioGRID) [PMID 33961781]; P2RY10 (BioGRID) [PMID 33961781]; PBRM1 (BioGRID) [PMID 33961781]; PLEKHA4 (BioGRID) [PMID 31091453]; PTH2R (BioGRID) [PMID 33961781]; RAC2 (BioGRID) [PMID 31871319]; RAC3 (BioGRID) [PMID 31871319]; RHOA (BioGRID) [PMID 31871319]; RPGRIP1L (IntAct/BioGRID) [PMID 26638075]; SFT2D1 (BioGRID) [PMID 33961781]; SLC11A2 (BioGRID) [PMID 33961781]; SLC18A1 (IntAct/BioGRID) [PMID 28514442]; SLC18A2 (BioGRID) [PMID 33961781]; SLC1A1 (IntAct/BioGRID) [PMID 28514442, 33961781]; SLC1A5 (IntAct/BioGRID) [PMID 28514442, 33961781].
HACD2 interacts with SLC22A4 (BioGRID) [PMID 33961781]; SLC26A6 (BioGRID) [PMID 33961781]; SLC2A12 (IntAct/BioGRID) [PMID 28514442, 33961781]; SLC39A4 (IntAct/BioGRID) [PMID 26186194, 28514442, 33961781]; SLC6A15 (IntAct/BioGRID) [PMID 28514442, 33961781]; SMIM1 (IntAct/BioGRID) [PMID 32296183]; SPAG6 (BioGRID) [PMID 33961781]; SPPL2B (IntAct/BioGRID) [PMID 28514442, 33961781]; SYVN1 (BioGRID) [PMID 31056421]; TACR1 (IntAct/BioGRID) [PMID 28514442, 33961781]; TCTN2 (IntAct/BioGRID) [PMID 26638075]; TCTN3 (IntAct/BioGRID) [PMID 26638075]; TECR (IntAct/BioGRID) [PMID 25416956, 30021884, 32296183]; TGOLN2 (BioGRID) [PMID 35696571]; TIPARP (BioGRID) [PMID 35439318]; TMX2 (IntAct/BioGRID) [PMID 32296183]; TP53 (BioGRID) [PMID 32807901]; TTYH1 (BioGRID) [PMID 33961781]; UBC (BioGRID) [PMID 28190767]; VIPR1 (IntAct/BioGRID) [PMID 28514442, 33961781]; VIPR2 (IntAct/BioGRID) [PMID 28514442, 33961781]; VTN (IntAct/BioGRID) [PMID 28514442].